# regulation of endocannabinoid signaling pathway

Organism: Rattus norvegicus
Source: Gene Ontology annotations
Aspect: biological process
Evidence codes: ISO sequence orthology; ISS sequence or structural similarity

Any process that modulates the frequency, rate or extent of endocannabinoid signaling pathway.

Genes annotated directly (3):
- Mgll (monoglyceride lipase): involved in, ISO
- Camk2a (calcium/calmodulin-dependent protein kinase II alpha): involved in, ISS; ISO
- Abhd6 (abhydrolase domain containing 6, acylglycerol lipase): acts upstream of or within, ISO

Identifier: GO:2000124
Synonyms: regulation of endocannabinoid signalling pathway
Parent terms: is a regulation of G protein-coupled receptor signaling pathway
Regulates: regulates endocannabinoid signaling pathway
